GO term: ribonucleoprotein complex
Species: Saccharomyces cerevisiae S288C
Database: Gene Ontology annotations
Description: A macromolecular complex that contains both RNA and protein molecules.
Identifier: GO:1990904
Synonyms: protein-RNA complex; RNA-protein complex; RNP
Parent terms: is a protein-containing complex
Child terms with annotated genes: spliceosomal complex (102); telomerase holoenzyme complex (10); sno(s)RNA-containing ribonucleoprotein complex (110); small nuclear ribonucleoprotein complex (70); ribonuclease P complex (13); preribosome (172); multi-eIF complex (10); ribosomal subunit (241); signal recognition particle (7); pre-snoRNP complex (2); cytosolic translation preinitiation complex (18)
Aspect: cellular component
Further genes annotated only to more specific terms: 585
Evidence codes: IBA biological aspect of ancestor; IDA direct assay; IEA electronic annotation

Genes annotated directly (3):
- MNE1 (Mne1p): part of, IDA PMID:21257754; IEA
- BFR1 (Bfr1p): part of, IDA PMID:11410665; IBA
- MRS1 (Mrs1p): part of, IDA PMID:12924947

Genes annotated directly: part of, IEA (27):
BUD20, CIC1, IMP3, LHP1, MRPL1, NAM9, NHP2, PRP11, PRP31, PRP9, REI1, RPL1A, RPL1B, RPL21A, RPL21B, RPL27A, RPL27B, RPL36A, RPL36B, RPL8A, RPL8B, RPR2, RTS2, SNM1, SNU13,
UTP30, YHC1

Genes annotated directly: part of, IBA (15):
RNP1, MIP6, MRD1, SBP1, DBP2, GBP2, RIA1, HRB1, EFT2, PIH1, PAB1, RRT5, PES4, EFT1, PRP24
